PRIMARY FAMILIAL DILATED CARDIOMYOPATHY
Homo sapiens, Enrichr library ClinVar 2025

Set type: genes associated with a disease
Resource: https://www.ncbi.nlm.nih.gov/clinvar/

Genes (18):
- ABCC9 (ATP binding cassette subfamily C member 9)
- ACTN2 (actinin alpha 2)
- BAG3 (BAG cochaperone 3)
- DES (desmin)
- DMD (dystrophin)
- DSG2 (desmoglein 2)
- FLNC (filamin C)
- JUP (junction plakoglobin)
- LDB3 (LIM domain binding 3)
- LMNA (lamin A/C)
- MYBPC3 (myosin binding protein C3)
- MYH7 (myosin heavy chain 7)
- RBM20 (RNA binding motif protein 20)
- RYR2 (ryanodine receptor 2)
- SCN5A (sodium voltage-gated channel alpha subunit 5)
- SGCD (sarcoglycan delta)
- TTR (transthyretin)
- VCL (vinculin)
